Organism: Xenopus tropicalis
Source: Gene Ontology annotations
Aspect: biological process
Evidence codes: IEA electronic annotation

Genes annotated directly (1):
- dchs1 (dachsous cadherin-related 1): acts upstream of or within, IEA

GO term: mitral valve morphogenesis
The process in which the structure of the mitral valve is generated and organized.
Identifier: GO:0003183
Parent terms: is a atrioventricular valve morphogenesis; part of mitral valve development
